Organism: Mus musculus
Source: Alliance of Genome Resources disease annotations
Evidence codes: IEA electronic annotation

Associated genes (1):
- Atad3a (ATPase family, AAA domain containing 3A): implicated via orthology, IEA based on ATAD3A (Hsa)

Disease: neonatal lethal pontocerebellar hypoplasia, hypotonia, and respiratory insufficiency syndrome
A syndrome that is characterized in infants showing respiratory insufficiency and almost no spontaneous movement at birth, usually requiring mechanical ventilation and admission to the neonatal intensive care unit and that has material basis in compound heterozygous mutation in the ATAD3A gene on chromosome 1p36.33.
Identifier: DOID:0081396
Synonyms: PHRINL; PHRINL syndrome
Parent terms: is a autosomal recessive disease; is a pontocerebellar hypoplasia; is a respiratory failure; is a syndrome; is a Muscle Hypotonia
